Organism: Homo sapiens
Source: Enrichr library DSigDB
Set type: genes related to a drug: targets, kinase assay hits, perturbation signatures and literature links
Resource: http://tanlab.ucdenver.edu/DSigDB/DSigDBv1.0/

Genes (25):
AVPR1A, BAZ2B, CACNA1B, CASP6, DRD1, EHMT2, ESR1, ESR2, GSTO1, IFNAR1, KDM4A, MBD2, NLRP1, PLA2G7, POLB, POLK, PRMT1, PSIP1, SAE1, TDP1, TRA, UBA2, UBE2I, UHRF1, VCP

Gene set: DEMECLOCYCLINE HYDROCHLORIDE BOSS
